perikaryon
Canis lupus familiaris, Gene Ontology annotations

The portion of the cell soma (neuronal cell body) that excludes the nucleus.

Identifier: GO:0043204
Parent terms: is a cellular anatomical structure; part of neuronal cell body
Aspect: cellular component
Evidence codes: IBA biological aspect of ancestor; IEA electronic annotation; ISS sequence or structural similarity

Genes annotated directly (1):
- KCNA2 (potassium voltage-gated channel subfamily A member 2): located in, ISS

Genes annotated directly: located in, IEA (52):
ZPR1, DHX36, ADCYAP1, LRIT3, RTN4R, KCNA1, DIP2B, FYN, NGFR, GAP43, CRMP1, KCND2, KCNB1, AZIN2, FCHSD1, WDFY3, RGS8, SYAP1, G3BP1, CDK5R1, RTN4RL1, DBNL, LOC482172, CPLX2, NEUROG1,
SORCS2, LOC119865231, PI4K2A, PTPRS, TMEM100, HDAC6, LRRK2, SHTN1, TMEM266, RTN4RL2, C9orf72, TOP1, NEURL1, CIB1, CPNE5, ATOH7, AMIGO1, FMR1, KLHL24, GLRA1, ELAVL4, CACNA1C, OPRM1, ASTN2, NAV2,
KCNE3, SEMA4F

Genes annotated directly: is active in, IBA | located in, IEA (4):
- GHRH (growth hormone releasing hormone)
- GIGYF2 (GRB10 interacting GYF protein 2)
- SLC5A7 (solute carrier family 5 member 7)
- TH (tyrosine hydroxylase)

Genes annotated directly: located in, IEA; ISS (4):
SLC2A3, KCNB2, APP, SMN

Genes annotated directly: located in, ISS; IEA (5):
MYO1D, NPPA, PALS1, RCVRN, SCN1B
